GO term: equilibrioception
Species: Danio rerio
Database: Gene Ontology annotations
Description: The series of events required for an organism to receive an orientational stimulus, convert it to a molecular signal, and recognize and characterize the signal. Equilibrioception refers to a combination of processes by which an organism can perceive its orientation with respect to gravity. In animals, stimuli come from labyrinth system of the inner ears, monitoring the direction of motion; visual stimuli, with information on orientation and motion; pressure receptors, which tell the organism which body surfaces are in contact with the ground; and proprioceptive cues, which report which parts of the body are in motion.
Identifier: GO:0050957
Synonyms: sensory perception of orientation with respect to gravity
Parent terms: is a sensory perception; part of neuromuscular process controlling balance
Aspect: biological process
Evidence codes: IEA electronic annotation; IMP mutant phenotype

Genes annotated directly (4):
- pcdh15b (protocadherin-related 15b): involved in, IEA
- slc17a8 (solute carrier family 17 member 8): acts upstream of or within, IMP PMID:18305245
- ush1ga (Usher syndrome 1Ga (autosomal recessive)): involved in, IEA
- pcdh15a (protocadherin-related 15a): involved in, IEA
